Organism: Mus musculus
Source: miEAA, miRTarBase mature

microRNAs (2):
- mmu-miR-7a-1-3p
- mmu-miR-7a-2-3p

microRNA set: Basp1
